PMC4060771-170289.f1.pdf-532-CDK4 CDK4
Homo sapiens, Enrichr library Rummagene kinases

Study: PMC4060771
Set type: gene sets mined from supplementary tables of open-access papers
Resource: https://rummagene.com/

Genes (45):
- ABAT (4-aminobutyrate aminotransferase)
- ABCA5 (ATP binding cassette subfamily A member 5)
- ACOX3 (acyl-CoA oxidase 3, pristanoyl)
- ANKRD42 (ankyrin repeat domain 42)
- ATP10D (ATPase phospholipid transporting 10D (putative))
- BHLHE40 (basic helix-loop-helix family member e40)
- BIK (BCL2 interacting killer)
- CADPS2 (calcium dependent secretion activator 2)
- CCDC146 (coiled-coil domain containing 146)
- CDADC1 (cytidine and dCMP deaminase domain containing 1)
- CNKSR3 (CNKSR family member 3)
- CPSF2 (cleavage and polyadenylation specific factor 2)
- CRACD (capping protein inhibiting regulator of actin dynamics)
- CYP1B1 (cytochrome P450 family 1 subfamily B member 1)
- CYP4V2 (cytochrome P450 family 4 subfamily V member 2)
- DIPK1A (divergent protein kinase domain 1A)
- DNHD1 (dynein heavy chain domain 1)
- DRC9 (dynein regulatory complex subunit 9)
- DTNB (dystrobrevin beta)
- EPHX2 (epoxide hydrolase 2)
- FAM120B (family with sequence similarity 120 member B)
- FMNL2 (formin like 2)
- FUT8 (fucosyltransferase 8)
- GLS2 (glutaminase 2)
- HACE1 (HECT domain and ankyrin repeat containing E3 ubiquitin protein ligase 1)
- HDDC2 (HD domain containing 2)
- HIPK2 (homeodomain interacting protein kinase 2)
- HSPA4L (heat shock protein family A (Hsp70) member 4 like)
- IFT27 (intraflagellar transport 27)
- IL27RA (interleukin 27 receptor subunit alpha)
- ITPR1 (inositol 1,4,5-trisphosphate receptor type 1)
- JAG1 (jagged canonical Notch ligand 1)
- LYN (LYN proto-oncogene, Src family tyrosine kinase)
- MID1 (midline 1)
- MLXIPL (MLX interacting protein like)
- NT5M (5',3'-nucleotidase, mitochondrial)
- PGAP4 (post-GPI attachment to proteins GalNAc transferase 4)
- PLS3 (plastin 3)
- RSPH14 (radial spoke head 14 homolog)
- SACK1F (scaffolding CK1 anchoring protein F)
- SAT2 (spermidine/spermine N1-acetyltransferase family member 2)
- SMIM7 (small integral membrane protein 7)
- STX6 (syntaxin 6)
- UGT1A1 (UDP glucuronosyltransferase family 1 member A1)
- ZFP14 (ZFP14 zinc finger protein)
